Organism: Homo sapiens
Source: Enrichr library Tabula Sapiens
Set type: marker genes of a cell type
Resource: https://tabula-sapiens-portal.ds.czbiohub.org/

Genes (100):
LGALS4, RPS4X, FTH1, RPL35A, RPS24, RPL19, RPL5, MUC2, MT-ND2, RPS19, RPL10A, RPS6, KRT8, RPS29, RPL13A, PTMA, MT-CO3, MT-CYB, RPL18, FOS, MT-ND4L, RPLP1, RPS14, RPL21, WFDC2,
ITLN1, MT-ND3, UBB, RPL30, RPS3A, RPL41, FCGBP, MT-ATP6, RPL37A, EPCAM, RPL36, RPS27, HSP90AB1, RPL11, ACTG1, RPL39, B2M, RPS20, MT-ND5, MT-CO1, FOSB, TFF3, RPL18A, PHGR1, MT-ND1,
RPS16, PIGR, RPL9, AGR2, KLF6, RPS13, CLCA1, RPL27A, EEF1A1, RPS28, RPL8, S100A6, TMSB10, RPL12, RPS9, TMSB4X, RPL23A, CLDN3, RPL28, RPL34, RPS11, RPS18, RPL32, JUN, RPS15,
KRT18, RPL29, SERF2, RPL37, RPLP2, TPT1, ELF3, MT-ND4, LGALS3, RPS7, RPL3, RPL7A, RPS23, HSPA1B, ZG16, RPS15A, HSP90AA1, RPS27A, RPS3, RPS8, CLDN4, HSPA1A, RPS2, MT-CO2, TPM1

Set: Large Intestine-goblet Cell
